Organism: Homo sapiens
Source: DisGeNET, all sources
Class: Finding

Score 0.1 to 0.3 (312):
ACOX1, ADCY5, ABCD1, APP, FAS, AR, ARL3, ARSA, ASAH1, ATM, RERE, ADGRB2, BMPR1A, C4A, CA8, CAPN3, ENTPD1, CFL2, LYST, CHRNG, ERCC8, CCR1, COL2A1, COL6A1, COL9A1,
COL9A2, COL9A3, COMP, CTNNB1, DCC, DNA2, DYNC1H1, DUSP6, DYRK1A, TOR1A, EIF2B1, FKTN, FGF8, FGFR1, FLII, FLNA, MTOR, FTL, FUS, GABRD, B4GALNT1, GALT, GBA1, GBE1, GCDH,
GCH1, GJA1, GJB1, GLB1, GLRA1, GLRB, GRN, MSH6, HLA-B, HNRNPH2, DNAJB2, HSPG2, IGHMBP2, IL10, IL12A, ANOS1, KRAS, L1CAM, LAMA2, LAMP2, LMNA, LMNB1, EPCAM, MAPT, MATN3,
MECP2, MEFV, MLH1, MMP2, MMP13, MPV17, MPZ, MSH2, MTHFR, MTM1, MTR, MTRR, MT-TK, MYH3, MYH7, NEU1, NF2, TONSL, NOTCH3, NPHP1, OPA1, PRKN, PDE6D, PDGFB, PDGFRB,
PEX6, PIK3CA, PLOD1, PMP22, PMS1, PMS2, POLG, PRPS1, HTRA1, PSEN1, ALDH18A1, RANBP2, RELA, RPS6KA3, RPS20, RYR1, SBF1, SCN4A, SKI, SLC6A8, SLC20A2, SOX10, SPG7, SPTBN2, SRP54,
STAT4, ELOVL4, VAMP1, TACR3, TAFAZZIN, TBP, TGFBR2, NKX2-1, TLR4, TTPA, TYROBP, UBA1, VCP, VDR, VHL, VLDLR, WNT1, EPM2A, PABPN1, KLRC4, OFD1, KCNAB2, IKBKG, ELP1, CASK,
PRKRA, PDE8B, EED, HESX1, FGF17, CCN6, SQSTM1, EIF2B4, EIF2B3, EIF2B2, EIF2B5, AP1S2, AIFM1, SLC6A5, LARGE1, HS6ST1, EIF2AK3, PIGL, GABBR2, CEP104, KMT2B, KIAA0586, KIAA0753, FIG4, MFN2,
MAFB, GNE, DNM1L, ATP6AP2, GPHN, SIGMAR1, TFG, SEMA3A, TUBB4A, NDRG1, PIBF1, DEAF1, POMT1, TBR1, RAI1, PNPLA6, PRDM5, LDB3, ERLIN2, FAN1, DKK1, CCT5, SETX, IQSEC2, PMPCA,
VPS13A, KATNIP, CUX2, RPGRIP1L, ATP13A2, ZFYVE26, SLC39A14, FRRS1L, FLRT3, PLEKHG4, CHMP2B, NSMF, TCTN3, ZBTB20, MLH3, B9D1, MMADHC, PGAP2, GMPPB, POMT2, MECR, SBDS, CHCHD2, GLRX5, TMEM216,
UBAP1, SPG21, ERAP1, ATP8A2, TREM2, GDAP1, TMEM106B, IL17RD, AHI1, APTX, MKS1, RNF125, MSTO1, POMGNT1, CHD7, PIGV, WDR11, INPP5E, TWNK, THOC2, MCOLN1, JPH3, PRR12, CC2D2A, ALS2,
TRPV4, PROK2, FKBP10, PIEZO2, PRDM16, SEMA4A, TMEM237, CPLANE1, DDRGK1, ZFTA, FKRP, FA2H, TCTN1, EFL1, CSPP1, TCTN2, PANK2, OPA3, SPG11, ARMC9, SPRY4, C19orf12, COA8, ZNF469, KISS1R,
PIGO, ATAD1, PIGY, WNT3A, LYRM7, TMEM67, PGAP3, PIGS, CEP41, NIPA1, WDR81, MICOS13, SYT2, PROKR2, TANGO2, DNAJC21, VPS37A, NDUFAF6, B3GALNT2, IL23R, CEP120, RNF168, ARX, ARL13B, C9orf72,
HYLS1, PIGW, CCDC141, FAM149B1, UBAC2, TUBB2B, KIF7, NHLRC1, FEZF1, KBTBD13, SNORD118, IL12A-AS1

Disease: Gait abnormality
UMLS: C0575081
